Organism: Danio rerio
Source: FishEnrichr library Phenotype GeneRIF Predicted zscore
Set type: genes predicted for the term from their co-expression with genes already linked to it

Genes (126):
actl6a, akap12b, alcamb, apela, arf1, asb11, bmp2b, bmp7a, bms1, ccnd1, cdc25b, cdc6, cdt1, cdx4, cers2b, chd7, chrd, cnot8, crabp2b, ctcf, ctnna1, ctnnb2, cyp26a1, ddx27, ddx39ab,
ddx46, dhx16, dkc1, dld, dpy30, dtl, dvl2, efnb2b, elavl1a, esco2, etv4, etv5b, eve1, ezh2, fbl, fgf3, fgf8a, foxa3, foxd3, foxi1, fzd7b, gar1, gata6, gbx1, gdf3,
gpc4, gsc, gspt1l, has2, hcfc1a, hdac1, her1, her5, her7, her8a, hes3, hes6, hspb1, id1, irx7, kri1, lft1, lft2, mapk14a, metap2b, msgn1, mych, myf5, nanog, ncaph,
nipblb, nog1, nop10, noto, nucleolin, otx2a, panx1a, pes1, pnn, polr1d, pou5f3, prim1, rac1a, racgap1, rad21a, rarab, rbmx, ror2, ruvbl2, ryk, sae1, sall4, sfrp1a, slc43a1a, smad5,
smarca4a, smarcc1a, smo, snai1a, snu13b, snw1, sox11b, sox3, sox32, sp1, ssrp1a, stm, tbx16, tbxta, tdgf1, tp53, ttk, uhrf1, vangl2, vgll4l, vox, vrtn, wnt11, wnt5b, wnt8a,
ybx1

Gene list: neural plate formation
